# urate metabolic process

Organism: Homo sapiens
Source: Harmonizome dataset GO Biological Process Annotations 2025
Set type: biological process
Association: gene-biological process associations from curated gene annotations
Measurement: association by literature curation

The chemical reactions and pathways involving urate, the anion of uric acid, 2,6,8-trioxypurine, the end product of purine metabolism in certain mammals and the main excretory product in uricotelic animals. (Gene Ontology, GO_0046415)

Genes (12):
- ABCG2 (ATP binding cassette subfamily G member 2 (JR blood group))
- SLC17A1 (solute carrier family 17 member 1)
- MAP4K5 (mitogen-activated protein kinase kinase kinase kinase 5)
- SLC22A12 (solute carrier family 22 member 12)
- SLC16A9 (solute carrier family 16 member 9)
- CARMIL1 (capping protein regulator and myosin 1 linker 1)
- SLC17A3 (solute carrier family 17 member 3)
- PRPS1L1 (phosphoribosyl pyrophosphate synthetase 1 like 1)
- SLC2A9 (solute carrier family 2 member 9)
- SLC22A11 (solute carrier family 22 member 11)
- PPY (pancreatic polypeptide)
- URAD (ureidoimidazoline (2-oxo-4-hydroxy-4-carboxy-5-) decarboxylase)

Link: http://amigo.geneontology.org/amigo/term/GO:0046415
